follicle cell microvillus organization
Drosophila melanogaster, Gene Ontology annotations

A process that is carried out at the cellular level which results in the assembly, arrangement of constituent parts, or disassembly of a microvillus on a follicle cell. A microvillus is a thin cylindrical membrane-covered projection on the surface of an animal cell containing a core bundle of actin filaments.

Identifier: GO:0032529
Synonyms: follicle cell microvillus organisation
Parent terms: is a microvillus organization
Aspect: biological process
Evidence codes: IMP mutant phenotype

Genes annotated directly (3):
- ck (crinkled): involved in, IMP PMID:25236597
- Cad99C (Cadherin 99C): involved in, IMP PMID:16260500; IMP PMID:16507588
- psd (palisade): involved in, IMP PMID:18514182
